GO term: THO complex
Species: Candida albicans SC5314
Database: Gene Ontology annotations
Description: The THO complex is a nuclear complex that is required for transcription elongation through genes containing tandemly repeated DNA sequences. The THO complex is also part of the TREX (TRanscription EXport) complex that is involved in coupling transcription to export of mRNAs to the cytoplasm. In S. cerevisiae, it is composed of four subunits: Hpr1p, Tho2p, Thp1p, and Mft1p, while the human complex is composed of 7 subunits.
Identifier: GO:0000347
Parent terms: is a nuclear protein-containing complex
Child terms with annotated genes: THO complex part of transcription export complex (2)
Aspect: cellular component
Evidence codes: IEA electronic annotation

Genes annotated directly (1):
- CAALFM_C204870CA (uncharacterized protein): part of, IEA

Further genes annotated to more specific terms (1):
- CAALFM_C500840WA (uncharacterized protein)
